Organism: Mus musculus
Source: miEAA, GO Annotations indirect mature

microRNAs (16):
- mmu-miR-150-5p
- mmu-miR-155-5p
- mmu-miR-17-5p
- mmu-miR-185-5p
- mmu-miR-1943-5p
- mmu-miR-20a-5p
- mmu-miR-3090-3p
- mmu-miR-31-5p
- mmu-miR-3102-3p
- mmu-miR-3105-3p
- mmu-miR-335-3p
- mmu-miR-3473a
- mmu-miR-504-5p
- mmu-miR-5127
- mmu-miR-532-3p
- mmu-miR-882

microRNA set: secretion by lung epithelial cell involved in lung growth (GO:0061033)
